Disease: primary ovarian insufficiency 15
Species: Danio rerio
Database: Alliance of Genome Resources disease annotations
Description: A primary ovarian insufficiency that is characterized by onset of oligomenorrhea in the third decade of life, with small ovaries, reduced number of follicles, and elevated gonadotropic hormones and that has material basis in homozygous mutation in the FANCM gene on chromosome 14q21.
Identifier: DOID:0080872
Synonyms: POF15; premature ovarian failure 15
Parent terms: is a autosomal recessive disease; is a primary ovarian insufficiency
Evidence codes: IEA electronic annotation

Associated genes (1):
- fancm (FA complementation group M): implicated via orthology, IEA based on FANCM (Hsa)
